GO term: aspartate carbamoyltransferase activity
Species: Dictyostelium discoideum
Database: Gene Ontology annotations
Description: Catalysis of the reaction: L-aspartate + carbamoyl phosphate = N-carbamoyl-L-aspartate + H+ + phosphate.
Identifier: GO:0004070
Parent terms: is a carboxyl- or carbamoyltransferase activity
Aspect: molecular function
Evidence codes: IDA direct assay; IEA electronic annotation; ISS sequence or structural similarity

Genes annotated directly (1):
- pyr1-3 (aspartate carbamoyltransferase): enables, IDA PMID:2568162; IEA; ISS
